Kinase: FYN (FYN proto-oncogene, Src family tyrosine kinase)
Organism: Homo sapiens
Source: KEA3, mentha library
Content: binding partners from mentha

Interacting proteins (326):
RIN3, TRIM39, NCKIPSD, CMA1, MED14, GABBR1, FLNA, PRKCD, ITCH, PTK2, TCAP, PCDHGC3, SLAMF1, EPHB3, PKD1, EPHA4, CD226, CBL, SHROOM2, SKAP2, SH3BP2, EPHA3, MED28, DAG1, DNASE1L2,
TRAF6, PRICKLE3, TGOLN2, CCNL2, PRMT6, RAPGEF1, JAK2, ASB16, RIMS1, ZNFX1, WIPF1, CYP4F2, NR3C1, SNX3, EPHA8, TMEM132A, PAG1, CD2, TNFRSF1A, G3BP1, PPP1R12A, CCKBR, MAPT, HDAC6, FOXF2,
CDC27, GCFC2, TRAIP, SHANK3, KCNA4, CD3D, ABL1, DTX3, GNB1, GSTZ1, IL1B, BAZ2A, VAV1, TDRD1, SRC, HCN2, CD5, LCP2, KCNA5, NMT1, MAG, CD244, BCL3, DOCK3, SLC25A11,
RPS6KA1, ARHGAP33, PTK2B, PRKCI, SCARF2, APOL5, CNTFR, GTF3A, CNTNAP1, ATXN1, BRCA2, YES1, CTLA4, PRX, FAM90A1, UNC119, NBEA, SOCS1, PTPN11, BRPF3, SPHK2, MS4A1, HSP90AA1, TNFRSF10B, PAX7,
TRPV4, SNX17, FANCA, EPS15, SELENON, NEDD4, TSNAX, GAD1, MCAM, DLG4, HCN4, DNM3, HEXA, C6, ITK, ISG20L2, DOCK1, CD2AP, ANKRD12, NOS1AP, PXN, DDX41, PDGFRB, PIK3R3, TMPO,
CHRNA7, THY1, LIMK1, NPHS1, SIT1, CLTC, CSK, MKI67, NTRK2, MED21, RIMS2, OCRL, TNF, RAF1, ASAP1, STAT3, GP6, HTR6, SNX12, PPP1R3D, GNG2, BTK, NR5A1, CENPV, SUV39H1,
TRAT1, SYK, ACBD7, SLC4A8, DLGAP1, SYNJ2, CSMD2, WNK2, WAS, ABCE1, TULP1, DLGAP2, SP1, HOXB5, TNNT1, NEDD9, NKX2-1, RP1L1, MEPE, NELFB, SF3B4, KDR, CTNND1, CBLB, IFITM3,
SPHK1, BAG4, RTN4, RRAS, MAP4K1, FAS, CHAF1A, CTNNB1, SH3KBP1, IKBKG, FCGR2C, DLX4, ABL2, PTPN4, PDCD6IP, MOS, VAV2, AKAP6, CD36, GRIN1, XRCC1, CELSR3, LTBP2, PDE4D, GUCY2D,
CDKL5, KCNA2, RPS6KA2, GPR63, CCR10, FRK, TOM1L1, LRRIQ1, POLD1, CCDC8, FASLG, NFASC, ASAP2, ANLN, GRB10, CDH1, SHC1, SLC24A1, BCAR1, GRIN2A, FLNC, CKAP5, CDK1, PAK2, MAP2,
CAV1, KMT2B, CDC37, TAMALIN, SOS2, ABI1, ADD2, CD44, CAST, SEMA7A, CSF1R, CD3G, FN1, UHRF2, PIK3R1, FGFR2, ARHGAP32, PDIA2, CACNA1F, RPS6KA3, IL3RA, TSKS, NEK8, SDC3, BET1,
RACK1, HSP90AB1, MAPRE1, TUBA3D, GRM1, TMEM185A, RPL10, GJB7, RPP38, ADAM15, KHDRBS1, EXTL3, AIRE, F2RL2, DUSP15, NFS1, KDM1A, NCKAP5, MYH9, SNCA, HNRNPR, NDFIP2, TNK2, ARHGEF11, IL7R,
NPVF, TRPC6, CENPA, GNS, PLCG2, PTPN5, GRIN2B, DCBLD2, LAT, SOS1, MAP4K5, MYO18A, NCK1, ERRFI1, PRKCQ, PTPRD, LRBA, DAB2, FCGR2B, PIK3R2, VPS13A, HOXC8, DKKL1, DLGAP4, TYK2,
EFS, PTPRE, WBP11, FYB1, PTPRA, SUV39H2, TULP4, SH2D1A, DLGAP3, EPB41L3, FYN, SKAP1, GPR45, PRUNE2, PAX3, PECAM1, SNX8, ZAP70, BMP8B, ORC1, CBLC, FAM110A, GAB3, PMS2, ENO1,
ERBB2
